GO term: negative regulation of ruffle assembly
Species: Bos taurus
Database: Gene Ontology annotations
Description: Any process that stops, prevents or reduces the frequency, rate or extent of ruffle assembly.
Identifier: GO:1900028
Synonyms: down regulation of membrane ruffle formation; down regulation of membrane ruffling; negative regulation of membrane ruffle formation; negative regulation of membrane ruffling
Parent terms: is a negative regulation of plasma membrane bounded cell projection assembly; is a regulation of ruffle assembly
Regulates: negatively regulates ruffle assembly
Aspect: biological process
Evidence codes: IEA electronic annotation

Genes annotated directly (3):
- EVL (Enah/Vasp-like): involved in, IEA
- KANK1 (KN motif and ankyrin repeat domains 1): involved in, IEA
- PFN2 (profilin 2): involved in, IEA
